GO term: glucosidase activity
Species: Arabidopsis thaliana
Database: Gene Ontology annotations
Description: Catalysis of the hydrolysis of glucosyl compounds, substances containing a group derived from a cyclic form of glucose or a glucose derivative.
Identifier: GO:0015926
Parent terms: is a hydrolase activity, hydrolyzing O-glycosyl compounds
Child terms with annotated genes: beta-glucosidase activity (111); alpha-glucosidase activity (16)
Aspect: molecular function
Evidence codes: IMP mutant phenotype

Genes annotated directly (1):
- RSW3 (Glycosyl hydrolases family 31 protein): enables, IMP PMID:12492837

Further genes annotated to more specific terms (126):
BGLU11, GCS1, AT1G33220, AT1G30080, BGLU16, AT3G24330, AT1G18310, A/N-InvF, BGLU4, AT5G58480, AT5G67460, AT5G11720, TGG2, A/N-InvD, BGLU15, CINV1, AT3G47010, BGLU46, TGG1, BGLU42, TGG3, AT1G66250, AT5G24318, AT3G15800, AT2G16230,
AT3G55780, cwINV4, AT2G01630, AT3G07320, MEE48, BGLU3, BG3, BGLU36, BGLU10, AT1G64760, AT3G23770, AT4G10060, AT5G56590, AT4G16260, HGL1, BGLU45, BGLU21, BGLU5, BGLU6, BGLU24, AT3G61810, AT1G11820, BGLU43, AT1G77780, INV-E,
AT3G62710, CWINV2, ATA27, BGLU33, AT3G46570, AT1G33700, AT2G05790, AT5G64790, BGLU44, PYK10, BGLU34, AT2G26600, BGL2, BGLU32, AT1G77790, AT2G39640, A/N-InvC, SFR2, BGLU22, AT4G17180, AT5G04885, CINV2, BGLU31, BGLU41, AT5G20390,
AT1G24320, BG1, BGLU35, AT1G32860, AT2G19440, PEN2, BGLU18, BETAG4, BGLU27, BGLU40, BGLU12, BGLU28, INVH, CHIA, BGLU8, AT5G42720, BGLU2, AT4G34480, AT3G55430, AT5G20950, BGLU25, BGLU47, BGLU14, AT5G20940, BG_PPAP,
A/N-InvB, AT4G31140, AT5G20560, BGLU1, BGLU17, AT3G47040, AT4G18340, AT4G29360, DIN2, AT3G13560, AT5G55180, AT5G15870, BGLU19, A/N-InvA, BG5, AT4G26830, AT5G58090, BGLU29, BGLU9, BGLU13, AT5G20870, AT2G27500, AT5G18220, AT3G04010, AT3G47050,
BGLU7
